GO term: xenobiotic transmembrane transporter activity
Species: Mus musculus
Database: Gene Ontology annotations
Description: Enables the directed movement of a xenobiotic from one side of a membrane to the other. A xenobiotic is a compound foreign to the organism exposed to it. It may be synthesized by another organism (like ampicilin) or it can be a synthetic chemical.
Identifier: GO:0042910
Parent terms: is a transmembrane transporter activity
Child terms with annotated genes: ABC-type xenobiotic transporter activity (17); methotrexate transmembrane transporter activity (2)
Aspect: molecular function
Evidence codes: IBA biological aspect of ancestor; IDA direct assay; IEA electronic annotation; IMP mutant phenotype; ISO sequence orthology; ISS sequence or structural similarity

Genes annotated directly (15):
- Atraid (all-trans retinoic acid induced differentiation factor): enables, IDA (occurs in lysosomal membrane) PMID:29745899; IEA; ISO
- Abcb1a (ATP-binding cassette, sub-family B member 1A): enables, IMP (occurs in apical plasma membrane; has input huperzine A) PMID:28587984; IBA; ISO
- Slc29a4 (solute carrier family 29 (nucleoside transporters), member 4): enables, ISO
- Slc19a1 (solute carrier family 19 (folate transporter), member 1): enables, ISO; IEA
- Slc2a1 (solute carrier family 2 (facilitated glucose transporter), member 1): enables, ISO; IEA
- Abcg2 (ATP binding cassette subfamily G member 2 (Junior blood group)): enables, ISO; IEA
- Abcg3 (ATP binding cassette subfamily G member 3): enables, IEA
- Slc22a1 (solute carrier family 22 (organic cation transporter), member 1): enables, IDA PMID:11463829; ISO
- Abcc1 (ATP-binding cassette, sub-family C member 1): enables, IMP (occurs in astrocyte; has input calcein) PMID:26200696; ISS; IEA; ISO
- Abcb1b (ATP-binding cassette, sub-family B member 1B): enables, IBA; ISO
- Slc22a2 (solute carrier family 22 (organic cation transporter), member 2): enables, ISS; ISO; IEA
- Slc31a1 (solute carrier family 31, member 1): enables, IMP (has input cisplatin) PMID:12370430; IMP PMID:16847145; IMP PMID:19144690
- Slc47a1 (solute carrier family 47, member 1): enables, IEA; IBA; ISO
- Slc17a3 (solute carrier family 17 (sodium phosphate), member 3): enables, ISO
- Slc37a3 (solute carrier family 37 (glycerol-3-phosphate transporter), member 3): enables, IDA (occurs in lysosomal membrane) PMID:29745899; IBA; IEA; ISO

Genes annotated directly: enables, IEA; ISO (5):
Abcc2 Ralbp1 Abcc3 Slc47a2 Abcc5

Genes annotated directly: enables, ISS; IEA; ISO (4):
- Slc43a3 (solute carrier family 43, member 3)
- Slc22a6 (solute carrier family 22 (organic anion transporter), member 6)
- Abcc4 (ATP-binding cassette, sub-family C member 4)
- Slc22a8 (solute carrier family 22 (organic anion transporter), member 8)

Further genes annotated to more specific terms (8):
- Abcc6 (ATP-binding cassette, sub-family C member 6)
- Abcb11 (ATP-binding cassette, sub-family B member 11)
- Abca8b (ATP-binding cassette, sub-family A member 8b)
- Slc46a1 (solute carrier family 46, member 1)
- Abca3 (ATP-binding cassette, sub-family A member 3)
- Abcc10 (ATP-binding cassette, sub-family C member 10)
- Abca8a (ATP-binding cassette, sub-family A member 8a)
- Abcb5 (ATP-binding cassette, sub-family B member 5)
